Organism: Homo sapiens
Source: Rat Genome Database Pathway Ontology annotations
Evidence codes: IEA electronic annotation

Genes annotated directly: IEA from KEGG (74):
PIK3CA CHUK CHP2 NFKBIE MAP2K1 CD72 PIK3CD CD79B RAF1 RASGRP3 NFATC4 PPP3R1 HRAS PIK3R5 AKT3 MALT1 RAC2 INPP5D NFKBIA SOS2 DAPP1 MAPK1 CD19 LYN VAV1
CARD11 PPP3CA PIK3CB JUN AKT2 IKBKG IFITM1 PIK3CG CD79A BLNK MAPK3 PTPN6 PLCG2 PPP3CC VAV2 NFATC3 MAP2K2 PIK3R3 NFKB1 NFATC1 SYK NFATC2 CD22 PPP3CB GSK3B
FCGR2B KRAS RAC3 NFKBIB PIK3R1 PRKCB PIK3R2 NRAS PPP3R2 VAV3 SOS1 BTK AKT1 NFAT5 RAC1 IKBKB BCL10 PIK3AP1 GRB2 FOS RELA LILRB3 CD81 CR2

Pathway: B cell receptor signaling pathway
Antigen recognition by B cell receptors initiates signaling cascades that activate the expression of genes whose products are important for B cell functional responses.
Identifier: PW:0000822
Parent terms: is a signaling pathway in the adaptive immune response; part of humoral immunity pathway
